Compound: AZ-1355
Species: Homo sapiens
Database: Probes & Drugs

Targets (4):
- MAPT (microtubule associated protein tau): biochemical pActivity 4.5
- NPC1 (NPC intracellular cholesterol transporter 1): biochemical pActivity 5.6
- KDM4E (lysine demethylase 4E): biochemical pActivity 4.5
- RAB9A (RAB9A, member RAS oncogene family): biochemical pActivity 5.55
